Organism: Homo sapiens
Source: Enrichr library Rare Diseases AutoRIF ARCHS4 Predictions
Set type: genes associated with a disease
Resource: https://amp.pharm.mssm.edu/geneshot/

Genes (200):
ABRA, AC013461.1, ACTA1, ACTN2, ACTN3, ADPRHL1, ADSS1, AGL, ALPK3, AMPD1, ANKRD2, ANKRD23, APOBEC2, ASB10, ASB2, ASB5, ATP2A1, ATP2A2, BIN1, C10orf71, CA3, CACNA1S, CACNG1, CALML6, CAND2,
CASQ1, CASQ2, CAVIN4, CCDC9B, CFL2, CH17-472G23.4, CKM, CKMT2, CLIC5, CMYA5, COQ8A, CORO6, COX6A2, CSRP3, DCAF6, DES, DHRS7C, DNASE1L1, DUSP13B, DVL1, EHBP1L1, EHD2, ENO3, FBP2, FBXO40,
FHL1, FHL3, FITM1, FLII, FYCO1, GPC1, GYS1, HDLBP, HHATL, HJV, HRC, HSPB2-C11orf52, HSPB3, HSPB6, HSPB7, HSPB8, ITGA7, JPH2, KANK2, KCNJ12, KIF13A, KIF1C, KLHL31, KLHL38, KLHL40,
KLHL41, LAMB2, LAMC1, LDB3, LDHD, LMOD2, LRP1, LRRC14B, LRRC2, LRRC39, MAP4, MAPKAPK2, MB, MFN2, MYADML2, MYBPC1, MYBPC2, MYF6, MYH1, MYH2, MYH7, MYL1, MYL11, MYL3, MYLK2,
MYO18A, MYO18B, MYO1C, MYOM1, MYOM2, MYOM3, MYOT, MYOZ1, MYOZ2, MYPN, NDST1, NEB, NEXN, NFE2L1, NIBAN2, NRAP, NT5C1A, OBSCN, OGDH, OPTN, PACSIN3, PDE4DIP, PDLIM3, PDLIM5, PEBP4,
PERM1, PGAM2, PGM1, PLPP7, PPDPFL, PPP1R3A, PPP1R3C, PRKACA, PRKAG3, PROB1, PTP4A3, PYGM, RBM24, RP11-766F14.2, RPL3L, RPL7P3, RYR1, SAMD4A, SCN4A, SEMA6C, SETD7, SGCA, SGCG, SH3BGR, SHISA4,
SLC12A4, SLC20A2, SLC25A4, SLC41A1, SLN, SMCO1, SMPX, SMTN, SMTNL1, SMTNL2, SMYD1, SNTA1, SPEG, SRL, SRPK3, STAC3, STYXL2, SVIL, SYNM, SYNPO, SYNPO2L, SYPL2, TACC2, TCAP, TCEA3,
TEAD1, TMEM38A, TMEM52, TMOD4, TNNC1, TNNC2, TNNI1, TNNI2, TNNT1, TNNT3, TPM2, TRDN, TRIM54, TRIP10, TTN, TXLNB, UCP3, UNC45B, USP13, VGLL2, WI2-1896O14.1, XIRP1, XIRP2, YBX3, ZBTB47

Gene set: Limb-girdle muscular dystrophy
